Organism: Mus musculus
Source: Gene Ontology annotations
Aspect: biological process
Evidence codes: IBA biological aspect of ancestor; IDA direct assay; IEA electronic annotation; ISO sequence orthology

Genes annotated directly (2):
- Upp1: involved in, IDA PMID:23355744; IDA PMID:7744869; IBA; IEA; 1 more
- Upp2: involved in, IDA PMID:14715930; IBA; IEA; ISO

GO term: uridine catabolic process
The chemical reactions and pathways resulting in the breakdown of uridine, uracil riboside, a ribonucleoside very widely distributed but occurring almost entirely as phosphoric esters in ribonucleotides and ribonucleic acids.
Identifier: GO:0006218
Synonyms: uridine breakdown; uridine catabolism; uridine degradation
Parent terms: is a uridine metabolic process; is a pyrimidine ribonucleoside catabolic process
